arid1a
Homo sapiens, Harmonizome dataset GeneRIF Biological Term Annotations

AT rich interactive domain 1A (SWI-like). This gene encodes a member of the SWI/SNF family, whose members have helicase and ATPase activities and are thought to regulate transcription of certain genes by altering the chromatin structure around those genes. The encoded protein is part of the large ATP-dependent chromatin remodeling complex SNF/SWI, which is required for transcriptional activation of genes normally repressed by chromatin. It possesses at least two conserved domains that could be important for its function. First, it has a DNA-binding domain that can specifically bind an AT-rich DNA sequence known to be recognized by a SNF/SWI complex at the beta-globin locus. Second, the C-terminus of the protein can stimulate glucocorticoid receptor-dependent transcriptional activation. It is thought that the protein encoded by this gene confers specificity to the SNF/SWI complex and may recruit the complex to its targets through either protein-DNA or protein-protein interactions. Two transcript variants encoding different isoforms have been found for this gene. [provided by RefSeq, Jul 2008] (NCBI Entrez Gene Database, 8289)

Set type: biological term
Association: gene-biological term associations from literature-supported statements describing functions of genes
Measurement: association by literature curation

Genes (17):
ARID1A, ARID1B, BAP1, ESR1, FGFR3, H1-2, H1-3, H1-4, H1-5, IRF8, PBRM1, PIK3CA, POU2F2, PPP2R1A, SMARCA4, TP53, ZNF217
